Organism: Homo sapiens
Source: Harmonizome dataset PFOCR Pathway Figure Associations 2024
Set type: pathway
Association: protein-pathway associations extracted from figures in published literature
Measurement: association by literature curation

Genes (9):
- SIRT6 (sirtuin 6)
- SIRT3 (sirtuin 3)
- TRAF3 (TNF receptor associated factor 3)
- PPARA (peroxisome proliferator activated receptor alpha)
- SOD2 (superoxide dismutase 2)
- BAX (BCL2 associated X, apoptosis regulator)
- PRDX3 (peroxiredoxin 3)
- CAT (catalase)
- NQO1 (NAD(P)H quinone dehydrogenase 1)

Gene list: PMC10912430__F1
Signaling pathways that may be triggered by cellular oxidation or inflammation during intestinal I/R (Pathway Figure Optical Character Recognition, )
Study: PMC10912430
Link: https://pfocr.wikipathways.org/figures/PMC10912430__F1.html
